Organism: Mus musculus
Source: miEAA, GO Annotations indirect mature

microRNAs (3):
- mmu-miR-15a-5p
- mmu-miR-1264-3p
- mmu-miR-3472

microRNA set: ferric-chelate reductase activity (GO:0000293)
